# protein K63-linked deubiquitination

Organism: Aspergillus nidulans FGSC A4
Source: Gene Ontology annotations
Aspect: biological process
Evidence codes: IEA electronic annotation

A protein deubiquitination process in which a K63-linked ubiquitin chain, i.e. a polymer of ubiquitin formed by linkages between lysine residues at position 63 of the ubiquitin monomers, is removed from a protein.

Genes annotated directly (1):
- ANIA_03003 (putative endosome-associated ubiquitin isopeptidase (AmsH)): involved in, IEA

Identifier: GO:0070536
Parent terms: is a protein deubiquitination
